V3R.pppp
Caenorhabditis elegans, WormBase anatomy annotations

post-embryonic cell of pedigree V3R.pppp

Identifier: WBbt:0007431
Parent terms: is a post-embryonic cell

Genes expressed here (1):
- lin-42 (PAS domain-containing protein;Period protein homolog lin-42): WBPaper00003729
